GO term: cytoplasmic stress granule disassembly
Species: Homo sapiens
Database: Gene Ontology annotations
Description: The disaggregation of a cytoplasmic stress granule into its constituent protein and RNA parts.
Identifier: GO:0035617
Parent terms: is a protein-RNA complex disassembly; is a organelle disassembly
Aspect: biological process
Evidence codes: IBA biological aspect of ancestor; IDA direct assay; IEA electronic annotation; IMP mutant phenotype; ISS sequence or structural similarity

Genes annotated directly (7):
- ZFAND1 (zinc finger AN1-type containing 1): involved in, IMP PMID:29804830; IBA; IEA
- KLC1 (kinesin light chain 1): involved in, ISS
- VCP (valosin containing protein): involved in, IMP PMID:29804830; IDA PMID:36692217
- FAF2 (Fas associated factor family member 2): involved in, IDA PMID:34739333
- TRIM21 (tripartite motif containing 21): involved in, IDA PMID:36692217
- KIF5B (kinesin family member 5B): involved in, ISS; IEA
- DYRK3 (dual specificity tyrosine phosphorylation regulated kinase 3): involved in, IMP PMID:23415227; IDA PMID:29973724; IBA
